ZNF570 (zinc finger protein 570)
Homo sapiens, ChEA3 tissue library, other lower GI

Content: genes co-expressed with the factor in samples of this tissue

Co-expressed genes (300):
NAA15, SANBR, LRGUK, ICA1L, ZNF566, ZNF527, MDM2, NEMF, TMEM68, LRRC34, RPAP3, ZNF876P, ESCO1, CEP135, SRFBP1, CCAR1, ZNHIT6, MTREX, ARID4B, ATAD5, KIAA1958, LDHAL6A, METTL8, DTWD2, TSLIG2,
SENP7, ZNF684, USP51, ZNF559, ALG11, KLHL14, ANKRD26, ZNF382, KRR1, RABL3, VRK2, IMPG2, IFT74, LYRM7, ZNF431, SIX4, ZNF681, SRP72, ZNF615, ESF1, LLPH, PPIL3, AGO3, MPV17L, CRPPA,
RBM41, U2SURP, ZNF268, PIGM, DNAL1, ZNF799, TRMT9B, ZNF546, DDX59, ZNF280B, PAFAH1B2, MRPL42, HAUS3, TEX56P, UTP15, CENPL, DBT, CEP57L1, ZNF713, SREK1, GCFC2, CEP128, TENT4B, DGKE, KIF3A,
EXOC1, ZRANB3, ZNF714, QTRT2, ZNF250, AFG2A, AC074141.3, LCA5L, GPALPP1, ZNF674, PTPN2, OTUD6B, ZFP30, DNAJC24, ZNF100, SCML2, PTCD2, RSF1, FCF1, FBXO45, MATCAP2, SGO2, KBTBD12, ZNF461, AMMECR1,
DRC8, PACRGL, ZNF432, NAA16, FIRRM, MINDY2, OMG, RNF115, GPATCH2, CCDC66, ZNF197, PHIP, RBM25, NPAS3, PLEKHA3, TAF1B, AASDH, ZNF440, SPEF2, TBCCD1, ZNF260, CCDC112, TMEM67, HOMER1, FAM227A,
SEPTIN14, DTD2, ARB2A, CCNT1, SCAF11, MROH9, TYW5, SNRNP48, ZNF675, ZNF391, CEP97, NUP42, CNOT7, PEX13, RDX, METTL14, BDP1, ZNF793, AFF2, ZNF430, PRPF40A, PURA, CEP76, CCDC148, CDIN1,
PHF6, RP11-64D22.1, AL356053.1, ZNF568, ADAT2, ERBB4, USP8, USP49, CEP290, TXK, DNAJC28, STIL, RPGRIP1L, GTPBP10, ZNF439, RP11-177C12.1, TAF13, ZNF826P, IFT56, XIAP, MREG, CEP83, TFAM, REST, SCAI,
RBBP6, ZC2HC1A, ZNF724, CIP2A, GEN1, PIAS2, DMRTA1, ZNF397, IFT81, DMGDH, DNAI4, ZNF738, NME9, CEP162, LRRC49, MTRF1, ZNF669, ZFP82, LPAR6, ZNF98, TADA2A, UCHL5, FAM217A, KIF18A, CCDC138,
STRIP2, ZNF66, ZNF791, RBM43, SPATA17, ZNF595, SLX4IP, PM20D2, GTF2E1, ZNF264, ZNF347, SMC5, WDR12, ILDR2, SOCS4, CWC22, DCAF4L1, NME5, CTD-2561J22.2, CFAP91, RBM20, TBC1D32, CENPQ, SLC22A16, SLC39A10,
SLC25A33, SERAC1, MRE11, RSPH4A, ODF2L, ANKS1B, CYP4F62P, HACD1, RNPC3, DNAJC21, PRKAA2, ZNF680, TAF1D, ZNF626, KIF14, CRYZL1, KPNA3, TRIM59, USP48, POLR3G, NOX4, EPPIN, CENPI, PPM1K, SWT1,
KRIT1, TDRD1, RUFY2, ENPP5, TSEN2, ZNF383, RP11-255H23.2, PIERCE2, ZNF639, HMGB1, ZNF630, ZNF273, CLHC1, ARGLU1, FBXO48, MED1, SLC68A2P, NDUFAF7, LIMS1, MDM4, CCDC39, RPGR, ABRAXAS1, TMEM267, STYX,
C5orf24, WDR76, ZNF136, RAD50, ERCC4, SRSF11, DUS4L, ZFYVE16, ZFP42, TRIM13, ZNF200, PIGA, HOOK3, EBAG9, IFT25, CLGN, MIS18BP1, SUV39H2, AGBL3, EFCAB10, NAA35, LAMP3, RASSF9, MYRIP, RP11-313J2.1
